regulation of eIF2 alpha phosphorylation by heme (GO:0010999)
Mus musculus, miEAA, GO Annotations indirect mature

microRNAs (19):
mmu-miR-122-5p, mmu-miR-297b-3p, mmu-miR-329-3p, mmu-miR-34b-5p, mmu-miR-362-3p, mmu-miR-466a-3p, mmu-miR-466d-3p, mmu-miR-466d-5p, mmu-miR-466e-3p, mmu-miR-466f-3p, mmu-miR-466i-3p, mmu-miR-466i-5p, mmu-miR-466k, mmu-miR-466l-5p, mmu-miR-466n-3p, mmu-miR-467f, mmu-miR-467g, mmu-miR-669f-3p, mmu-miR-669m-3p
